Organism: Mus musculus
Source: MSigDB 2026.2.Mm, GO biological process

Members (10):
Abcc4 Abcc5 Lrrc8a Lrrc8b Lrrc8c Lrrc8e Shoc2 Slc17a9 Slc19a1 Slc46a2

Gene set: GOBP_GUANINE_NUCLEOTIDE_TRANSMEMBRANE_TRANSPORT
guanine nucleotide transmembrane transport
Exact source: GO:1903790
